microRNA set: binding of sperm to zona pellucida (GO:0007339)
Species: Mus musculus
Database: miEAA, GO Annotations indirect mature

microRNAs (43):
- mmu-miR-122-5p
- mmu-miR-124-3p
- mmu-miR-130a-3p
- mmu-miR-130b-3p
- mmu-miR-148a-3p
- mmu-miR-148b-3p
- mmu-miR-152-3p
- mmu-miR-15a-5p
- mmu-miR-1960
- mmu-miR-19a-3p
- mmu-miR-19b-3p
- mmu-miR-1a-3p
- mmu-miR-25-3p
- mmu-miR-297a-5p
- mmu-miR-301a-3p
- mmu-miR-301b-3p
- mmu-miR-32-5p
- mmu-miR-326-3p
- mmu-miR-329-3p
- mmu-miR-330-5p
- mmu-miR-34b-5p
- mmu-miR-362-3p
- mmu-miR-362-5p
- mmu-miR-363-3p
- mmu-miR-367-3p
- mmu-miR-381-3p
- mmu-miR-466f-3p
- mmu-miR-466i-3p
- mmu-miR-467f
- mmu-miR-539-3p
- mmu-miR-541-5p
- mmu-miR-669f-3p
- mmu-miR-669h-3p
- mmu-miR-669k-3p
- mmu-miR-669m-3p
- mmu-miR-677-5p
- mmu-miR-721
- mmu-miR-743a-3p
- mmu-miR-743b-3p
- mmu-miR-7b-5p
- mmu-miR-9-5p
- mmu-miR-92a-3p
- mmu-miR-92b-3p
